Relations of Homo sapiens AQP3 in MSigDB transcription factor motif sets, through Pathway Commons

AQP3 has its expression controlled by ETS2; GATA6; HNF4A; PAX4; POU1F1; VSX1.